Gene set: HIVEP3 human tf ARCHS4 coexpression
Species: Homo sapiens
Database: Enrichr library ARCHS4 TFs Coexp
Set type: genes whose expression correlates most with the named gene across public RNA-seq samples
Resource: http://amp.pharm.mssm.edu/archs4

Genes (299):
EPOP IRAK2 RAB7B TRAF3 LLNLF-176F2.1 CD3E STAB1 IL1RN TNFRSF4 MTCL2 PLEKHM2 TNFSF14 LILRB4 MSR1 POGLUT1 FAM20C TRAC CTD-2575K13.6 MAN2B1 THBD CICP14 CCR5 SMG9 TNFRSF14 RP3-522J7.5
KRT18P26 LPXN CTSD CD68 NPIPB3 CAPN11 TRAV8-4 RP11-737O24.3 SH2D2A C3AR1 FCGRT FUCA1 ARHGEF2 ETFA MYO1G SRGAP2 PLEKHO2 ZMIZ2 EGR2 EMILIN2 HMOX1 DOT1L RAPGEF1 NFIC SLC43A3
CCR1 TNF PIK3R5 PRDM8 NFKB2 VAV1 FTH1P16 NRROS LILRB1 TICAM1 RP11-274B21.12 GAB3 FLVCR2 BACH2 PPM1M DPP7 DOCK4 SLCO2B1 C1QC LGMN TREM2 ZNF563 SGPP2 RP11-798K23.5 PIGH
LHFPL2 HIVEP2 MAPKAPK2 AHRR LACC1 PTPN6 REL ITK CARS2 ADGRE2 HAVCR2 PLEKHM1 AMPD3 KDM6B ZMIZ1 SRRM2 SRCAP GPR84 TYROBP KCNAB2 CMKLR1 BATF SFMBT2 NCAPH2 LAPTM5
RHBDF2 SIGLEC1 AP5Z1 TNIP3 C1QA CCL3L3 MYO9B ADORA2A GBP2 RASSF5 SRC PLA2G7 IL10RA CEBPB FNBP1 HEATR4 SIGLEC9 VSIG4 PTPRJ ARL4C RP11-369K16.1 CTSL SH3BP2 HLA-DQA1 CD40
EHD1 RILPL2 GRN CD163L1 AC009963.3 MICAL3 SIRPA RPTOR EVL MAML2 PSAP AC000078.5 TRBC1 CH507-9B2.1 MLLT6 BCL3 PPP1R18 CC2D1B CD40LG SHISA9 SEMA6B AGAP6 KMO RTN3P1 ANKH
DGKZ MAP3K5 RUNX1 TPRA1 CD84 RFTN1 GPR137B DUSP2 PRDM2 NINJ1 STK10 LAIR1 KMT2D ZNF469 LLNLF-173C4.1 PIM3 HDAC10 GFOD1 MSC MSN PFKFB3 P2RX7 LCP2 ARHGEF3 P2RY6
CD274 TNIP1 PPARD FASLG MUC16 TNFRSF1B TNFAIP8 ST3GAL6 RP11-29H23.7 SPHK1 SLC43A2 IFI30 DAGLA KYNU WASH5P RGCC CTSB NCKAP1L RNASE1 ULK3 PTPN7 SLC15A3 LILRB5 TRMO FOLR2
RELB PILRA RP1-47A17.1 MAFB NFKBIE GPR132 MMP19 NPL SLC37A2 GPR68 TGFB1 LILRB2 SZT2 P2RX4 CFLAR RUNX3 METRNL SOCS3 FPR3 NIPAL4 IRF5 ARHGAP31 PLAUR CD163 ATN1
TPP1 IL10 RP11-120K18.3 TMEM63A FRMD4A KRT18P41 DOCK2 TYRO3P PIK3AP1 LBX2 TRIM56 ICAM1 SH3TC1 TMEM51 LKAAEAR1 WDR37 FMNL3 ADAP2 TCF20 HLX TRAF1 ZNFX1 CD4 SEPTIN1 PHEX
ABR TRPM2 INSIG1 PLK3 IER3 SYNE3 AC093616.4 ZC3HAV1 CSF1R SOD2 ZC3H12A KMT2B FTL NFATC1 HNRNPA3P9 RP11-51L5.3 SLC4A11 ITPR2 FERMT3 NCOR1 CTSZ DTX2P1 DENND3 PLEKHM1P1 NCOR2
KCNK13 CYCSP38 ZC3H11D KCNN4 FBRS ZNF80 DOCK10 SBNO2 ZFYVE28 SERPINB8 MCOLN2 PTPN22 SERPINB2 UBE2D4 NFKB1 CSF2RA ARID1A USP36 SLC2A6 CHST11 VPS16 ARID5A PDE4A MS4A7
